Organism: Homo sapiens
Source: Gene Ontology annotations
Aspect: biological process
Evidence codes: IEA electronic annotation; ISS sequence or structural similarity

Genes annotated directly (2):
- VEGFA (vascular endothelial growth factor A): involved in, ISS
- NOTCH1 (notch receptor 1): involved in, ISS; IEA

GO term: cardiac vascular smooth muscle cell development
The process whose specific outcome is the progression of a cardiac vascular smooth muscle cell over time, from its formation to the mature state.
Identifier: GO:0060948
Synonyms: heart vascular smooth muscle cell development
Parent terms: is a cardiac cell development; is a vascular associated smooth muscle cell development; part of cardiac vascular smooth muscle cell differentiation
